Gene list: Adenocarcinoma of colon
Species: Homo sapiens
Database: Enrichr library DisGeNET
Set type: genes associated with a disease
Resource: https://www.disgenet.org

Genes (266):
SEPTIN9, ABCB1, ABCC1, ABCC4, ACSL4, ACTG1, ADAMTS13, AKR1B1, ALB, ALDH1B1, ANG, ANGPTL4, ANXA1, ANXA5, AQP9, ARSA, ATOH1, B3GALT1, B3GNT7, BBS2, BCL2, BCS1L, BMP4, BRAF, BSG,
CALB2, CASP3, CAV1, CCAT1, CCL21, CCNA2, CCNC, CCND1, CD44, CD58, CDC42, CDH1, CDK5RAP3, CDKN1A, CDX1, CDX2, CEACAM5, CEACAM7, CETN1, CFTR, CKMT1A, CKMT1B, CLDN1, CLDN7, CNMD,
COL11A1, COL11A2, COL2A1, COL8A1, CRP, CSE1L, CSF2, CTNND1, CTTN, CXCL8, CYP1A1, CYP2W1, CYP3A4, DAXX, DDIT3, DDX53, DHRS11, DLD, DPP4, DPYD, E2F1, EGF, EGFR, EGLN3, EIF4E,
EIF4EBP1, ELOVL1, EPAS1, EPHB2, ESR1, F2R, FBLN1, FECH, FGF19, FGF23, FHIT, FOS, FOSB, FOSL2, FOXN1, FOXO1, FSCN1, FUT4, FXN, GAL, GH1, GJA8, GLI1, GLS2, GRP,
GRPR, GSK3B, GSN, GSTA1, GUCA2A, HIF1A, HMGB1, HOXB9, HPSE, HRAS, HSD17B1, HSD17B13, HSD17B7, HSPA5, IFNA1, IFNA13, IFNG, IGF1, IGF2, IGFBP7, IL10, IL15, IL2, IL4, ITGA2,
JUN, JUNB, JUND, KLF4, KLK14, KRAS, LGALS3, LGALS4, LUM, MAPK1, MAPK3, MCL1, MCM8, MDM4, MIR192, MIR21, MIR223, MIR627, MLH1, MMP1, MMP11, MMP7, MPZ, MSH2, MSH3,
MSH6, MSI1, MT-CO3, MTG1, MUC2, MUC5AC, MUC5B, MUC6, MYC, NAT1, NDRG2, NELL1, NFKB1, NME1, NMS, NOD2, NONO, NOS1, NOS2, NOX4, NPY, NR0B1, NR1H4, NR1I2, NR2F2,
NRP1, NTSR1, OLFM4, PARP1, PCNA, PDCD4, PFKFB3, PIK3CA, PIK3CB, PIK3CD, PIK3CG, PLA2G10, PLA2G1B, PLA2G2A, PLA2G2D, PLAU, PLAUR, PLB1, PLK1, PML, PMP22, PMS2, PNPT1, PPARG, PPP1R9B,
PPP2R1B, PRDX5, PROM1, PTEN, PTGS2, PTHLH, PTK6, PTPN13, PTPRD, PUF60, PYY, QTRT1, RAD54L, RALBP1, RALY, REG4, RHBG, RIPK1, RRM2B, S100A4, SDC2, SDF4, SELE, SENP3, SETD2,
SETDB1, SGSM3, SH3BP4, SI, SLC12A9, SLC16A3, SLC16A4, SLC2A1, SLC2A5, SLC39A1, SMAD4, SMAD7, SMARCB1, SMUG1, SPHK1, SPN, SPP1, ST14, ST6GAL1, TAF4B, TBC1D9, TGFA, TGFB1, TGFBR1, TGM2,
TNF, TNFSF10, TP53, TPT1, TYMS, UGT1A1, UQCRFS1, VDR, VEGFA, WIF1, YWHAZ, YY1AP1, ZDHHC9, ZEB1, ZFP36, ZNF469
